# ZNF764 (zinc finger protein 764)

Organism: Homo sapiens
Source: ChEA3 tissue library, brain
Content: genes co-expressed with the factor in samples of this tissue

Co-expressed genes (300):
MORF4L2P1, LCE1B, BRD4, ONECUT3, RP11-10G12.1, FAM220BP, FEM1AP2, RPL7A, HIGD1AP15, ZNF90, PPIAP26, RPL18, CH507-210P18.3, RP11-121C1.1, HNRNPM, RP11-480G7.3, MTND5P34, CHEK2P5, DEFA9P, PRYP4, IGHVIII-25-1, OR10Q2P, EEF1A1P40, TRIM60P3Y, RP11-344N17.13,
USP9YP22, IGFL1P2, CYP2A7P1, RP11-160C18.4, OR6C73P, TRGV11, RP11-338I24.1, RP1-107N3.2, AC013269.5, DUX4L1, DUX4L2, DUX4L3, DUX4L5, DUX4L6, CT476828.1, CT476828.10, CT476828.12, CT476828.13, CT476828.14, CT476828.16, CT476828.17, CT476828.18, CT476828.19, CT476828.2, CT476828.23,
CT476828.24, CT476828.25, CT476828.3, CT476828.4, CT476828.6, CT476828.9, DEFB128, RP11-73B8.3, DEFB110, RP11-266I3.7, DUX4L8, AC006328.9, AC007967.4, RP1-138A5.2, RP11-583F24.3, RP11-499P1.1, SLC2AXP1, RP11-23B5.2, TSPY25P, IGHV3OR16-6, RP11-557C9.3, AC114755.2, RP1-139G21.4, FTLP18, RP13-34L8.8,
RP11-153F5.2, NIP7P1, RP11-100N3.2, TRBV6-3, RP11-143N13.4, AL591704.9, CTD-2151L9.2, AP000351.4, SYF2P1, SNRPGP19, BRK1P2, CTD-2206N4.1, RP11-138A23.1, AC006445.1, AC092601.1, KRTAP4-2, RP11-73B2.3, TRBV22OR9-2, MAGEB5, RP11-646E18.3, AC005626.3, RP11-960H2.1, TSPY12P, RP11-5P18.11, RPL37P21,
RPL36P1, RP13-77O11.8, SSX15P, RP11-419N10.6, AC015818.6, RP11-160K17.1, RP11-170L3.2, SSX19P, RP11-136B18.1, TRAV15, IGHVIII-76-1, HPRT1P3, RPL35AP12, RP5-964H19.4, RP5-1004I9.2, RP5-1014O16.9, OR51H2P, RP11-539E17.3, RP11-630H24.3, GEMIN2P1, CH17-60O17.4, SLC25A1P4, IGHV3-33-2, RP11-373D7.1, RP11-432M8.20,
PRR20FP, PPBPP1, NPAP1P7, LCE3E, RP11-228O6.2, AC074033.1, RP11-413N13.1, AC004062.2, RP11-31A23.1, IGHV1-12, AC005794.1, AP000350.8, IGKV1OR2-11, IGKV1OR2-9, RP11-182J1.11, RP11-27G13.5, OR7G15P, IGHV3-50, IGHV3-54, LL22NC03-84E4.13, CTD-2526L21.2, LL22NC03-48A11.14, TUBBP11, RP11-373F14.2, IGHVII-53-1,
RP11-468N14.8, IGKV3-31, RP11-275O4.4, RP1-43O17.2, RP1-81D8.6, RP11-1O2.2, IGKV2-4, ZNF736P4Y, KRTAP9-11P, RP11-42I10.3, SLC25A47P1, DNAJC19P3, CDY2B, BNIP3P2, RP11-429G17.2, AC003958.6, MTCYBP8, AC017019.1, RP4-666O22.3, IGHVIII-67-3, RP11-744J10.2, RP11-864G5.7, CTD-2358C21.2, TRAJ45, USP9YP33,
RP11-609L23.3, LL22NC03-24A12.8, IGKV2D-36, RP5-862K6.4, MTND3P24, AC006070.12, IGHVII-49-1, RP4-555N2.4, CTD-2331H12.9, AC009892.5, RP5-1021I20.7, RP11-536C10.15, ELOCP35, AB019438.66, RP11-598F17.2, IGHVII-65-1, RP11-32B5.4, AC053503.2, RFPL4AP7, USP9YP15, OR5T1, RP11-373F14.1, TRAJ59, IGHD3OR15-3A, IGHD3OR15-3B,
IGLV3-26, ZYXP1, IGHVII-67-1, RP11-510N19.3, IGHJ2P, RP11-417P24.1, RP11-478L17.1, RPL23AP54, TSPY18P, TSPY19P, USP9YP17, CH17-184J24.3, CH17-184J24.4, CH17-220P3.1, CH17-220P3.2, CH17-220P3.3, KRTAP9-10P, REXO1L9P, RPL7AP13, TSPY16P, MTND4LP21, IGLJ4, ELOCP13, TRBV25OR9-2, LL22NC03-102D1.16,
RP11-56L13.6, IGLC4, TSPY21P, RP11-395E19.5, MRPS36P2, CTD-3216D2.4, SPRR2C, KRT18P53, RP11-432M8.4, AC009969.1, IGHD2OR15-2A, IGHD2OR15-2B, ELOCP12, ELOCP6, IGLV3-30, IGHJ1P, AC005042.1, AC006499.9, AC008622.1, AC010518.2, AC011380.1, AC012363.1, AC016734.1, AC022210.1, AC026449.1,
AC055866.1, AC063956.1, AC063956.2, AC069499.1, AC073130.2, AC098784.1, AC104581.1, AC105009.1, AL135842.1, AL138751.1, AL158839.1, AL162426.1, AL356135.1, AP001888.1, CH17-184J24.5, CR759815.1, CR847794.1, CT476828.15, CT476828.7, CT476828.8, GU182339.12, GU182339.6, GU182343.5, GU182347.12, GU182352.6,
GU182354.3, GU182354.5, GU182358.3, IGHD1-1, IGHD1-14, IGHD1-20, IGHD1-26, IGHD1-7, IGHD1OR15-1A, IGHD1OR15-1B, IGHD2-15, IGHD2-2, IGHD2-21, IGHD2-8, IGHD3-16, IGHD3-22, IGHD3-3, IGHD3-9, IGHD4-11, IGHD4-17, IGHD4-23, IGHD4-4, IGHD4OR15-4A, IGHD4OR15-4B, IGHD5-12
